response to vitamin A
Rattus norvegicus, Gene Ontology annotations

Any process that results in a change in state or activity of a cell or an organism (in terms of movement, secretion, enzyme production, gene expression, etc.) as a result of a vitamin A stimulus.

Identifier: GO:0033189
Parent terms: is a response to vitamin; is a response to lipid
Child terms with annotated genes: cellular response to vitamin A (1)
Aspect: biological process
Evidence codes: IDA direct assay; IEP expression pattern; ISO sequence orthology

Genes annotated directly (43):
- Pparg (peroxisome proliferator-activated receptor gamma): involved in, IEP PMID:18384703
- Si (sucrase-isomaltase): involved in, IEP PMID:15309444
- Cd44 (CD44 molecule): involved in, IEP PMID:16804311
- Sftpc (surfactant protein C): involved in, IEP PMID:10385596
- Muc2 (mucin 2, oligomeric mucus/gel-forming): involved in, IEP PMID:18495461
- Muc5ac (mucin 5AC, oligomeric mucus/gel-forming): involved in, IEP PMID:10634605
- Serpina7 (serpin family A member 7): involved in, IDA PMID:6785400
- Gsr (glutathione-disulfide reductase): involved in, IEP PMID:22984325
- Cyp1a1 (cytochrome P450, family 1, subfamily a, polypeptide 1): involved in, IEP PMID:10381141
- Muc4 (mucin 4, cell surface associated): involved in, IEP PMID:10634605
- Lipa (lipase A, lysosomal acid type): acts upstream of or within, ISO
- Bdnf (brain-derived neurotrophic factor): involved in, IEP PMID:21188516
- Rbp1 (retinol binding protein 1): acts upstream of or within, ISO
- Pitx2 (paired-like homeodomain 2): involved in, IEP PMID:18955041
- Mmp9 (matrix metallopeptidase 9): involved in, IEP PMID:17164434
- Slc34a1 (solute carrier family 34 member 1): involved in, IEP PMID:20507281
- Cyp26b1 (cytochrome P450, family 26, subfamily b, polypeptide 1): involved in, IEP PMID:19700416
- Apoc3 (apolipoprotein C3): involved in, IEP PMID:7811230
- Sftpb (surfactant protein B): involved in, IEP PMID:10385596
- Cat (catalase): involved in, IEP PMID:23485553
- Dnmt3a (DNA methyltransferase 3 alpha): involved in, IEP PMID:23333085
- Fads1 (fatty acid desaturase 1): involved in, IEP PMID:11414679
- Epo (erythropoietin): involved in, IEP PMID:9027729
- Rxra (retinoid X receptor alpha): involved in, IEP PMID:16180333
- Arg1 (arginase 1): involved in, IEP PMID:18271400
- Slc30a4 (solute carrier family 30 member 4): involved in, IEP PMID:12421840
- Tyms (thymidylate synthetase): involved in, IEP PMID:10395942
- Tshb (thyroid stimulating hormone subunit beta): involved in, IEP PMID:17311942
- Cyp26a1 (cytochrome P450, family 26, subfamily a, polypeptide 1): involved in, IEP PMID:19700416
- Abcb1a (ATP binding cassette subfamily B member 1A): involved in, IEP PMID:26729079
- Dnmt1 (DNA methyltransferase 1): involved in, IEP PMID:23333085
- Gata4 (GATA binding protein 4): involved in, IEP PMID:23333085
- Abcb1b (ATP-binding cassette, sub-family B member 1B): involved in, IEP PMID:26729079
- Map1b (microtubule-associated protein 1B): involved in, IEP PMID:12414111
- Aldh1a2 (aldehyde dehydrogenase 1 family, member A2): involved in, IEP PMID:11169459
- Ager (advanced glycosylation end product-specific receptor): involved in, IEP PMID:22274401
- Rara (retinoic acid receptor, alpha): involved in, IEP PMID:18384703
- Hamp (hepcidin antimicrobial peptide): involved in, IEP PMID:24998947
- Dnmt3b (DNA methyltransferase 3 beta): involved in, IEP PMID:23333085
- Ppard (peroxisome proliferator-activated receptor delta): involved in, IEP PMID:19342198
- Sftpa1 (surfactant protein A1): involved in, IEP PMID:10385596
- Vegfa (vascular endothelial growth factor A): involved in, IEP PMID:23106861
- Lrat (lecithin retinol acyltransferase): involved in, IEP PMID:19700416

Further genes annotated to more specific terms (1):
- Ltc4s (leukotriene C4 synthase)
